Organism: Homo sapiens
Source: ChEA3 tissue library, innate immunity
Content: genes co-expressed with the factor in samples of this tissue

Co-expressed genes (300):
MAP2K7, ZNF865, FBRS, MIDN, RARA, REXO1, ZNF787, BICRA, UBALD1, RFX1, TEPSIN, KLF16, CLASRP, LRCH4, SF3A2, FMNL1, PPP1R35, UBALD2, SAP25, PRMT2IP, TMEM259, PRR14, EFHD2, ARAF, CAPN15,
ZBTB7A, NRARP, HSF1, ZNF668, ARHGDIA, EML3, FIZ1, SETD1A, USP36, CSNK1G2, ICOSLG, RP11-253I19.4, RNF126, ATXN2L, DAZAP1, DCAF15, NPRL3, RPL28, MED15, FBRSL1, DHX34, EME2, CRTC2, DUS1L, FAM229A,
ZNF580, PPRC1, HDAC10, ARHGEF1, INTS1, LY6G5B, SYMPK, TMC8, ZNF598, PRR22, PPP1R12C, OTUD5, R3HDM4, ZNF335, WAS, RANBP3, SNRPA, PCNX3, MNT, ATG4B, GMIP, TMUB1, ANAPC2, ZFP36, MEF2D,
TGFB1, SH3BP2, UBA52, NOC4L, SCAF1, SUPT6H, GLI4, ATG2A, RELT, SH2B2, SPI1, MBD6, MYPOP, CACTIN, MTCO1P42, FOSL1, INO80B, RPUSD1, TMEM86B, NAA60, RPL27, DDA1, PPAN-P2RY11, RIN3, MAP3K11,
INO80E, HIC1, NR1H2, RTEL1-TNFRSF6B, DPM2, NDOR1, RASAL3, DDX54, NOP53, KMT2B, NR4A1, GAK, TAMALIN, TSC22D4, ADRM1, D2HGDH, LMF2, SH3BP1, CTDP1, NACC1, SIRT6, ZMIZ2, RPS2, PER1, UBE2I,
ASPSCR1, SNAPC4, ANKRD13D, TNK2, ERF, IRF2BP1, GTPBP6, PPAN, WASH7P, SCAMP4, ADAT3, ZFPM1, BCL2L12, RALY, XAB2, MEPCE, MBD3, CHERP, GSK3A, JMJD8, URM1, TIMP1, MRPL37P1, UBE2M, GRK2,
RAB1B, CIC, CSNK2B, PPP6R1, TUBGCP2, INTS11, MMP24OS, CFAP410, SGTA, CAPNS1, RPS11, POLR2E, CA5BP1, WASHC1, ATP6V0C, SART1, CNOT3, SETD1B, TRABD, PUS1, PRCC, SAMD4B, AP000347.4, RING1, E2F4,
RAVER1, ATG4D, PNKP, TRIB1, SH2B3, SARS2, PTRH1, EMD, TAF10, DGAT1, TJAP1, RPS6KB2, HGS, NCOR2, ZNF414, PLEKHM1P1, WASH2P, RNF44, ARHGAP4, RAD23A, SLC66A2, CTDNEP1, OR7E38P, STXBP2, ZXDC,
DPP7, ZNF503, ZBTB45, SF1, MKNK2, SNRNP70, GPSM3, BCL7B, SYVN1, AKNA, CRTC1, PPP4C, RPL18A, TBC1D10B, MAP2K2, KLF10, COPE, ZNF444, ATF4, GNB2, PNPLA2, TMEM222, JUNB, STK11IP, SLC10A3,
TAF6L, SRRT, FCHSD1, ATP5PDP4, GFER, AGAP6, SHARPIN, DNAJC4, CTD-2369P2.12, CHKB, RBM42, E4F1, SPNS1, ERVK3-1, RP11-810P12.1, PLEKHM1, SLX9, RP11-274B21.4, NADSYN1, CAMTA2, ATP13A1, ZNF593, TELO2, MRPL4, CHKB-CPT1B,
BRD4, ZNF384, KDM6B, RNPEPL1, FAM193B, ATAD3B, FGFRL1, BOP1, FBXL6, ABHD17A, RCC2, RFNG, NFKBIB, RP11-274B21.3, RAB11B, RBM38, ZNF784, BHLHE40, FOXP4, EIF3G, KCND1, DNAJB12, RASA4CP, BRPF1, DOT1L,
BAG6, SRPK3, AP5Z1, FAAP20, TMEM214, RPL27A, PABPN1, WASH3P, ZNF579, FXYD5, TP53I13, NELFB, ZYX, LPAR2, RUNX1, KXD1, SSBP4, CTU1, SACK1G, GMEB2, AIFM3, TRMT1, MPZ, WRAP53, AUP1

Transcription factor: ZNF628 (zinc finger protein 628)
